PMC2677763__F7a
Homo sapiens, Harmonizome dataset PFOCR Pathway Figure Associations 2024

Gene expression profiling analysis reveals arsenic-induced cell cycle arrest and apoptosis in p53-proficient and p53-deficient cells through differential gene pathways (Pathway Figure Optical Character Recognition, )

Study: PMC2677763
Link: https://pfocr.wikipathways.org/figures/PMC2677763__F7a.html
Set type: pathway
Association: protein-pathway associations extracted from figures in published literature
Measurement: association by literature curation

Genes (43):
ATF1, ATF2, ATF3, ATF4, ATF5, ATF7IP, BATF, CAT, EPHX1, EPHX2, FOS, FOSB, FOSL1, FOSL2, GGT1, GPX1, GPX2, GPX3, GPX4, GPX5, GPX7, GSR, GSS, GSTK1, GSTT1,
GSTZ1, HMOX2, IDH1, JUN, JUNB, KEAP1, KLHL1, KLHL10, MAF, MAFF, MAFG, MAFK, MGST1, PRDX1, PRDX2, SOD1, UGT1A1, UGT8
